Organism: Arabidopsis thaliana
Source: Gene Ontology annotations
Aspect: biological process
Evidence codes: IBA biological aspect of ancestor

Genes annotated directly (2):
- AT1G12470 (zinc ion binding protein): involved in, IBA
- VPS11 (vacuolar protein sorting 11): involved in, IBA

Further genes annotated to more specific terms (80):
AT1G16225, AT1G16230, AT1G72960, AT1G76110, AT2G36300, AT3G52760, AT5G23405, AT5G52270, ATSYP24, ATYKT62, BLH1, CPSF73-II, EDA24, EDA25, EDA30, EDA31, EDA32, EDA34, EDA35, EDA36, EDA39, EDA40, EDA41, GC6, GFA2,
GOS11, GOS12, HMG, HMGB6, IND, MEE23, MEMB11, MEMB12, NFD1, NFD2, NFD3, NFD4, NFD5, NFD6, NOP10, NPSN11, NPSN12, NPSN13, RHD3, RL2, SBP2, SEC22, SETH5, SGR4, SYCO ARATH,
SYP111, SYP112, SYP121, SYP122, SYP123, SYP124, SYP125, SYP131, SYP132, SYP21, SYP23, SYP31, SYP32, SYP41, SYP42, SYP43, SYP51, SYP52, SYP61, SYP71, SYP72, SYP73, TNO1, VAM3, VCL1,
VPS41, VTI13, VTI1B, WDR55, YKT61

GO term: organelle fusion
The creation of a single organelle from two or more organelles.
Identifier: GO:0048284
Parent terms: is a organelle organization
Child terms with annotated genes: karyogamy (30); organelle membrane fusion (51); vacuole fusion (3)
